Organism: Homo sapiens
Source: Harmonizome dataset GO Biological Process Annotations
Set type: biological process
Association: gene-biological process associations from curated gene annotations
Measurement: association by literature curation

Genes (58):
IL12B, CCL20, CD4, PRG3, BCL10, TNF, HMOX1, EBI3, THBS1, REL, IL27, CD3E, TLR7, LTB, TLR2, STAT5A, IL1A, CARD11, TICAM1, STAT5B, TIRAP, HSPB1, IRF1, FCER1A, TRAF6,
GLMN, IFNG, CD28, TBK1, WNT5A, TLR3, CD80, BCL3, ELANE, TNFRSF8, CD276, IL4, EREG, IL21, IL1B, TLR1, IL9, RELA, TLR9, CCR2, TNFRSF13C, ZFPM1, TLR6, APOA2, PRKCQ,
CD86, SYK, TLR8, CEBPG, AZU1, LBP, IRF4, TLR4

Set: positive regulation of cytokine biosynthetic process
Any process that activates or increases the frequency, rate or extent of the chemical reactions and pathways resulting in the formation of cytokines. (Gene Ontology, GO_0042108)
Link: http://amigo.geneontology.org/amigo/term/GO:0042108
